Organism: Homo sapiens
Source: ChEA3 tissue library, brain
Content: genes co-expressed with the factor in samples of this tissue

Co-expressed genes (300):
SHOX, SLC2A4, RP11-38O23.4, PPM1N, GBP1P1, LIPH, RP11-359P18.2, MSR1, SPTLC1P2, RP11-665E10.3, AC087499.9, USP9YP18, RP13-526J3.1, RPL12P46, RP11-1081K18.1, RP11-782E2.2, IGHVII-74-1, RP11-157B13.13, RP11-157B13.3, MRPS18BP1, IGHV3OR16-15, RP11-157B13.1, RP11-157B13.14, RP11-573M3.4, RP5-905H7.4,
RBMY2OP, CRIPTOP1, RP11-12D5.4, RP11-536P16.8, MACC1, RP11-567B20.1, OR4A50P, RP11-715F10.6, AC004062.2, RP13-644M16.3, RP11-180I4.1, AC010468.3, CTD-2535P7.2, RP11-678B3.1, OR4S2, RP11-745K9.2, DUXAP11, DUX4L31, AGPAT5P1, RP11-407A16.8, TRAV7, OR4L1, HMGN1P32, RP11-510D21.2, RP11-129I12.3,
RP11-341A22.1, HMGN1P6, RPL31P9, RP11-379J13.1, RP6-166C19.14, RP11-696N14.3, RP11-762J3.1, RP1-188K17.2, AC087651.2, RARRES2P9, RBMY2XP, YPEL5P1, AL133475.1, TRAJ36, CTD-2230M5.1, RP1-225L15.1, PPATP2, RP11-657G5.2, CHCHD2P1, TRBV17, RP11-536C10.2, NDUFB4P7, RP1-209B9.2, RP11-767C6.1, OR51F3P,
RBMY2JP, RBMY2YP, RP11-626K17.2, TRAJ41, OR10AK1P, DEFB107A, RP11-344A7.1, RP11-632K21.6, LA16C-60G3.5, AC127391.3, OR4S1, RP1-127L4.10, AC007136.1, RP11-539D10.1, RP11-515C16.7, RP11-169E6.3, RP11-10A14.8, RAB9AP2, FABP5P13, CTD-2272G21.1, RP11-75N20.2, IGLV3-6, RP11-341G2.3, RP11-586K12.5, USP9YP12,
TAF9P1, TAF9P2, OFD1P13Y, RP11-1281K21.10, TRBV14, PNPLA4P1, RP11-380I20.2, USP9YP9, RP11-758I14.2, IGHV3-57, HLA-DQB3, ZNF736P3Y, SEPTIN14P17, GEMIN2P1, IGHVII-31-1, OR5BN2P, DEFB106A, MRPS17P5, RP11-536C10.22, LRRC34P2, OR4C9P, ABC12-47043100G14.2, AC090955.5, MTCYBP9, RP11-164O23.5,
RP11-432L12.1, RP3-393B19.1, CFTRP3, OR5H2, RP11-483E23.10, RP11-105L10.1, RP11-598G2.1, IGHV3OR16-16, IGKV3OR2-5, OR5J7P, LL22NC03-23C6.15, RP11-167H9.1, IGKV2-19, USP9YP20, RP5-905H7.6, RP11-405P11.1, ELK1P1, RP11-414H17.2, USP9YP8, OR4U1P, RP11-618I10.4, IGKV1-35, RP11-80F22.16, RP6-166C19.22, RP11-89M20.1,
OR9Q2, KRTAP25-1, RP11-284H12.1, RP11-12N13.2, RP11-17E15.1, AC004386.3, CHCHD2P4, RP11-817O13.1, RP11-774G5.1, AC006022.4, AF196972.10, RP11-143N13.3, TRAPPC2P5, RPL22P5, CTD-2200P10.3, IGLV10-67, LL22NC03-88E1.18, IGKV2D-18, CTC-394G3.2, RP11-463J7.3, RP11-18O11.2, AC097499.2, IGHV3-29, GRAMD4P1, RP11-344N17.13,
RP11-19P22.3, TRAPPC2P8, AC010141.6, RP11-536C10.15, RP11-338N12.1, RP11-656A10.1, GAPDHP17, RPS29P13, RP11-665E10.1, CYCSP30, AC009892.2, MREGP1, OR10J7P, CDY15P, DEFB108A, PUDPP3, AC010086.1, AC010141.1, RP11-359P14.3, IGHV3-16, RP11-609L23.3, SNRPEP8, RP11-344G13.2, OR4R2P, RP11-296L20.1,
CST12P, RPS27AP14, CTD-2054H24.1, VN1R64P, RP11-575N15.1, RP11-101P17.14, RP11-782K4.1, RP3-433G13.1, CTC-550B14.10, IGHV7-27, RP11-340I6.11, ELOCP10, ELOCP34, POTEB2, IGLVI-20, IGLV3-2, LSM1P2, IGKV3-34, BTBD7P1, CDY14P, CDY23P, AC083760.1, CDY5P, CDY9P, RP5-1077B9.5,
DLGAP5P1, IGHV3OR16-6, BTG3P1, RP11-593F5.1, CTD-3093B17.2, IGHV3OR16-8, RP11-616M22.10, RP11-485B17.12, RP11-5P18.3, CDRT15P5, AC005176.3, RP11-196I18.2, TRAPPC2P4, XXBAC-BPG118E17.10, RP11-225B17.1, RP11-441G8.1, RP11-359P18.6, RBMY2UP, ELOCP5, RP11-726G23.3, RP11-373D7.1, RP11-726G23.6, AC008984.5, RP11-73B2.3, USP9YP6,
RP11-32D4.1, OR5W1P, RP11-598F17.2, RP1-43O17.2, CTD-2267G17.2, KRTAP9-7, LLNLF-191E4.2, RP11-361A23.1, AC010086.5, RP11-339A11.3, POLR3KP2, PTMAP6, KRT19P6, VN1R104P, CTD-2526L21.2, LL22NC03-102D1.16, ELOCP4, RP11-148O7.2, RP11-429O2.1, RP11-147B8.2, RP11-94P11.3, RP11-468N14.4, KRTAP9-10P, RP11-600G3.1, ZNF736P2Y,
MTCYBP6, OR7G15P, RP5-1021I20.7, RP11-89A16.1, GU182351.10, RP11-485B17.5, RP11-536C10.21, RP1-85D24.4, IGHVIII-67-3, RP11-564H18.1, ZYXP1, AL049872.1, HSFY7P, HSFY8P, CTD-3216D2.4, FTH1P6, POM121L12, RP4-608O15.4, LARP1BP3, REXO1L9P, RP11-434J24.3, TRBJ2-1, CH17-184J24.3, CH17-184J24.4, CH17-220P3.1

Transcription factor: ZNF688 (zinc finger protein 688)
